Organism: Schizosaccharomyces pombe
Source: Gene Ontology annotations
Aspect: biological process
Evidence codes: IBA biological aspect of ancestor

Genes annotated directly (1):
- tcd1 (Moeb/ThiF domain-containing protein): involved in, IBA

GO term: cyclic threonylcarbamoyladenosine biosynthetic process
The chemical reactions and pathways resulting in the formation of cyclic threonylcarbamoyladenosine, a modified nucleoside found in some tRNA molecules.
Identifier: GO:0061504
Parent terms: is a tRNA modification
